MAGIX (Homo sapiens): relations recorded in curated interaction databases

MAGIX interacts with ANAPC1 (IntAct/BioGRID) [PMID 26186194, 28514442, 33961781]; ANAPC16 (IntAct/BioGRID) [PMID 26186194, 28514442, 33961781]; ANAPC2 (IntAct/BioGRID) [PMID 26186194, 28514442, 33961781]; ANAPC4 (IntAct/BioGRID) [PMID 26186194, 28514442, 33961781]; ANAPC5 (IntAct/BioGRID) [PMID 26186194, 28514442, 33961781]; ANAPC7 (IntAct/BioGRID) [PMID 26186194, 28514442, 33961781]; CDC16 (IntAct/BioGRID) [PMID 26186194, 28514442, 33961781]; CDC23 (IntAct/BioGRID) [PMID 26186194, 28514442, 33961781]; CDC26 (IntAct/BioGRID) [PMID 26186194, 28514442, 33961781]; CDC27 (IntAct/BioGRID) [PMID 26186194, 28514442, 33961781]; CLUH (BioGRID) [PMID 33961781]; CPNE7 (BioGRID) [PMID 33961781]; CUL7 (BioGRID) [PMID 31343991]; DERA (BioGRID) [PMID 26186194]; DGKH (IntAct/BioGRID) [PMID 26186194, 28514442]; ERCC1 (IntAct/BioGRID) [PMID 26186194, 28514442, 33961781]; FAF1 (IntAct/BioGRID) [PMID 26186194, 28514442, 33961781]; H2BC13 (IntAct/BioGRID) [PMID 30021884]; H2BC18 (IntAct/BioGRID) [PMID 30021884]; H2BC21 (IntAct/BioGRID) [PMID 30021884]; H2BC5 (IntAct/BioGRID) [PMID 30021884]; IFI30 (BioGRID) [PMID 33961781]; MCMBP (BioGRID) [PMID 26186194]; NCAPG (BioGRID) [PMID 26186194]; NCAPH (BioGRID) [PMID 26186194].
MAGIX interacts with PMPCA (IntAct/BioGRID) [PMID 26186194, 28514442]; PMPCB (BioGRID) [PMID 26186194, 33961781]; RPS27A (BioGRID) [PMID 30021884]; STK24 (IntAct/BioGRID) [PMID 26186194, 28514442, 33961781]; STK26 (IntAct/BioGRID) [PMID 26186194, 28514442, 33961781]; TJP1 (IntAct/BioGRID) [PMID 26186194, 28514442, 33961781]; TJP2 (IntAct/BioGRID) [PMID 26186194, 28514442]; TJP3 (BioGRID) [PMID 33961781]; UBA52 (IntAct/BioGRID) [PMID 30021884]; UBB (BioGRID) [PMID 30021884]; UBC (BioGRID) [PMID 30021884].